# NaCl

Organism: Arabidopsis thaliana
Source: miEAA, SM2miR mature

microRNAs (7):
ath-miR164a, ath-miR165a-3p, ath-miR166a-3p, ath-miR167a-5p, ath-miR168a-5p, ath-miR169a-5p, ath-miR319a
